RIGI (Homo sapiens): relations recorded in curated interaction databases (part 2 of 2)

RIGI interacts with MRM2 (BioGRID) [PMID 32513696]; MROH1 (BioGRID) [PMID 32513696]; MRPL27 (BioGRID) [PMID 32513696]; MRPL42 (BioGRID) [PMID 32513696]; MRPL45 (BioGRID) [PMID 32513696]; MRPS7 (BioGRID) [PMID 32513696]; MRTO4 (BioGRID) [PMID 32513696]; MSH6 (BioGRID) [PMID 32513696]; MSRB1 (BioGRID) [PMID 32513696]; MT-CO3 (BioGRID) [PMID 32513696]; MT-ND4L (BioGRID) [PMID 32513696]; MTA2 (BioGRID) [PMID 32513696]; MTCH2 (BioGRID) [PMID 32513696]; MTDH (BioGRID) [PMID 32513696]; MTIF2 (BioGRID) [PMID 32513696]; MTPN (BioGRID) [PMID 32513696]; MUL1 (BioGRID) [PMID 32513696]; MUS81 (BioGRID) [PMID 32513696]; MVK (BioGRID) [PMID 32513696]; MX1 (BioGRID) [PMID 32513696]; MXD1 (BioGRID) [PMID 32513696]; MYADM (BioGRID) [PMID 32513696]; MYBBP1A (BioGRID) [PMID 32513696]; MYC (BIND/BioGRID) [PMID 12808131, 32513696]; MYEOV (BioGRID) [PMID 32513696].
RIGI interacts with MYG1 (BioGRID) [PMID 32513696]; MYL12B (BioGRID) [PMID 32513696]; MYL6B (BioGRID) [PMID 32513696]; MYLK (BioGRID) [PMID 32513696]; MYO1C (BioGRID) [PMID 32513696]; MYO1F (BioGRID) [PMID 32513696]; MYO5C (BioGRID) [PMID 32513696]; N4BP3 (BioGRID) [PMID 34880843]; NAA60 (BioGRID) [PMID 32513696]; NADSYN1 (BioGRID) [PMID 32513696]; NAGK (BioGRID) [PMID 32513696]; NAPSB (BioGRID) [PMID 32513696]; NAT10 (BioGRID) [PMID 32513696]; NCKAP1L (BioGRID) [PMID 32513696]; NCLN (BioGRID) [PMID 32513696]; NCOA2 (BioGRID) [PMID 32513696]; NCOR2 (BioGRID) [PMID 32513696]; NCSTN (BioGRID) [PMID 32513696]; NDP (BioGRID) [PMID 32513696]; NDST2 (BioGRID) [PMID 32513696]; NDUFA13 (BioGRID) [PMID 32513696]; NDUFB10 (BioGRID) [PMID 32513696]; NDUFB9 (BioGRID) [PMID 32513696]; NDUFS2 (BioGRID) [PMID 32513696]; NDUFS6 (BioGRID) [PMID 32513696].
RIGI interacts with NECTIN4 (BioGRID) [PMID 32513696]; NEU1 (BioGRID) [PMID 32513696]; NEURL1 (BioGRID) [PMID 32513696]; NFASC (BioGRID) [PMID 32513696]; NFAT5 (BioGRID) [PMID 32513696]; NFE2L1 (BioGRID) [PMID 32513696]; NFKBIB (BioGRID) [PMID 32513696]; NFKBIE (BioGRID) [PMID 32513696]; NFKBIL1 (BioGRID) [PMID 32513696]; NFKBIZ (BioGRID) [PMID 32513696]; NHERF1 (BioGRID) [PMID 32513696]; NIBAN2 (BioGRID) [PMID 32513696]; NIP7 (BioGRID) [PMID 32513696]; NIPA1 (BioGRID) [PMID 32513696]; NIPA2 (BioGRID) [PMID 32513696]; NISCH (BioGRID) [PMID 32513696]; NLE1 (BioGRID) [PMID 32513696]; NLRC5 (BioGRID) [PMID 20434986]; NLRP12 (BioGRID) [PMID 32513696]; NLRX1 (BioGRID) [PMID 32513696]; NMT1 (BioGRID) [PMID 32513696]; NOC2L (BioGRID) [PMID 32513696]; NOC3L (BioGRID) [PMID 32513696]; NOL4L (BioGRID) [PMID 32513696]; NOLC1 (BioGRID) [PMID 32513696].
RIGI interacts with NOP10 (BioGRID) [PMID 32513696]; NOP14 (BioGRID) [PMID 32513696]; NOP2 (BioGRID) [PMID 32513696]; NOP53 (IntAct/BioGRID) [PMID 27824081]; NOP9 (BioGRID) [PMID 32513696]; NOSIP (BioGRID) [PMID 32513696]; NPC1 (BioGRID) [PMID 32513696]; NPDC1 (BioGRID) [PMID 32513696]; NPHP3 (BioGRID) [PMID 32513696]; NRBP1 (BioGRID) [PMID 32513696]; NREP (BioGRID) [PMID 32513696]; NSD1 (BioGRID) [PMID 32513696]; NSD3 (BioGRID) [PMID 32513696]; NSMAF (BioGRID) [PMID 32513696]; NT5C (BioGRID) [PMID 32513696]; NTRK1 (BioGRID) [PMID 32513696]; NTRK3 (BioGRID) [PMID 32513696]; NUBP2 (BioGRID) [PMID 32513696]; NUCB1 (BioGRID) [PMID 32513696]; NUDT6 (BioGRID) [PMID 32513696]; NUDT9 (BioGRID) [PMID 32513696]; NUP42 (BioGRID) [PMID 32513696]; NUP50 (BioGRID) [PMID 32513696]; NUP98 (BioGRID) [PMID 32513696]; NXPE3 (BioGRID) [PMID 32513696].
RIGI interacts with OARD1 (BioGRID) [PMID 32513696]; OAS1 (BioGRID) [PMID 32513696]; OASL (BioGRID) [PMID 32513696]; OAZ1 (BioGRID) [PMID 32513696]; OGFR (BioGRID) [PMID 32513696]; OGG1 (BioGRID) [PMID 32513696]; OGT (BioGRID) [PMID 32513696]; OLA1 (BioGRID) [PMID 32513696]; OLIG1 (BioGRID) [PMID 32513696]; ONECUT1 (BIND) [PMID 14988562]; OS9 (BioGRID) [PMID 32513696]; OSBPL9 (BioGRID) [PMID 32513696]; OSER1 (BioGRID) [PMID 32513696]; OSTM1 (BioGRID) [PMID 32513696]; OTUB1 (BioGRID) [PMID 32513696]; OVOL1 (BioGRID) [PMID 32513696]; PABPC4 (BioGRID) [PMID 32513696]; PADI4 (BioGRID) [PMID 32513696]; PAGR1 (BioGRID) [PMID 32513696]; PANK3 (BioGRID) [PMID 32513696]; PANX2 (BioGRID) [PMID 32513696]; PAPOLA (BioGRID) [PMID 32513696]; PARK7 (BioGRID) [PMID 32513696]; PARP6 (BioGRID) [PMID 32513696]; PBX2 (BioGRID) [PMID 32513696].
RIGI interacts with PBXIP1 (BioGRID) [PMID 32513696]; PCBP2 (BioGRID) [PMID 32513696]; PCCA (BioGRID) [PMID 32513696]; PCED1B (BioGRID) [PMID 32513696]; PCM1 (BioGRID) [PMID 32513696]; PCNX1 (BioGRID) [PMID 32513696]; PCYOX1L (BioGRID) [PMID 32513696]; PDCD6 (BioGRID) [PMID 32513696]; PDE1B (BioGRID) [PMID 32513696]; PDE8A (BioGRID) [PMID 32513696]; PDGFA (BioGRID) [PMID 32513696]; PDHA1 (BioGRID) [PMID 32513696]; PDIA4 (BioGRID) [PMID 32513696]; PDPR (BioGRID) [PMID 32513696]; PDXK (BioGRID) [PMID 32513696]; PEAK1 (BioGRID) [PMID 32513696]; PEBP1 (BioGRID) [PMID 32513696]; PEDS1 (BioGRID) [PMID 32513696]; PELI3 (BioGRID) [PMID 32513696]; PELO (BioGRID) [PMID 32513696]; PEX19 (BioGRID) [PMID 32513696]; PEX5 (BioGRID) [PMID 32513696]; PFDN1 (BioGRID) [PMID 32513696]; PFDN2 (BioGRID) [PMID 32513696]; PFDN5 (BioGRID) [PMID 32513696].
RIGI interacts with PFKL (BioGRID) [PMID 32513696]; PGAM1 (BioGRID) [PMID 32513696]; PGAP6 (BioGRID) [PMID 32513696]; PGD (BioGRID) [PMID 32513696]; PGF (BioGRID) [PMID 32513696]; PGK1 (BioGRID) [PMID 32513696]; PGLS (BioGRID) [PMID 32513696]; PGP (BioGRID) [PMID 32513696]; PGPEP1 (BioGRID) [PMID 32513696]; PHB2 (BioGRID) [PMID 32513696]; PHC3 (BioGRID) [PMID 32513696]; PHF20 (BioGRID) [PMID 32513696]; PHLDB1 (BioGRID) [PMID 32513696]; PHRF1 (BioGRID) [PMID 32513696]; PHYKPL (BioGRID) [PMID 32513696]; PIH1D1 (BioGRID) [PMID 32513696]; PIK3AP1 (BioGRID) [PMID 32513696]; PIK3C2A (BioGRID) [PMID 32513696]; PILRA (BioGRID) [PMID 32513696]; PILRB (BioGRID) [PMID 32513696]; PIM3 (BioGRID) [PMID 32513696]; PISD (BioGRID) [PMID 32513696]; PITPNA (BioGRID) [PMID 32513696]; PITPNC1 (BioGRID) [PMID 32513696]; PITPNM1 (BioGRID) [PMID 32513696].
RIGI interacts with PKD1 (BioGRID) [PMID 32513696]; PKN1 (BioGRID) [PMID 32513696]; PLA2G6 (BioGRID) [PMID 32513696]; PLAUR (BioGRID) [PMID 32513696]; PLCB2 (BioGRID) [PMID 32513696]; PLCD3 (BioGRID) [PMID 32513696]; PLCG2 (BioGRID) [PMID 32513696]; PLEKHA2 (BioGRID) [PMID 32513696]; PLEKHA4 (BioGRID) [PMID 31091453]; PLEKHH3 (BioGRID) [PMID 32513696]; PLEKHO2 (BioGRID) [PMID 32513696]; PLLP (BioGRID) [PMID 32513696]; PLOD1 (BioGRID) [PMID 32513696]; PLSCR3 (BioGRID) [PMID 32513696]; PLXNB1 (BioGRID) [PMID 32513696]; PML (BioGRID) [PMID 32513696]; PNN (BioGRID) [PMID 32513696]; PNP (BioGRID) [PMID 32513696]; PNRC2 (BioGRID) [PMID 32513696]; POFUT2 (BioGRID) [PMID 32513696]; POGZ (BioGRID) [PMID 32513696]; POLI (BioGRID) [PMID 32513696]; POLM (BioGRID) [PMID 32513696]; POLR2A (BioGRID) [PMID 32513696]; POLR3A (BioGRID) [PMID 32513696].
RIGI interacts with POLR3F (BioGRID) [PMID 32513696]; POLR3GL (BioGRID) [PMID 32513696]; POMT2 (BioGRID) [PMID 32513696]; POR (BioGRID) [PMID 32513696]; PPARD (BioGRID) [PMID 32513696]; PPARG (BioGRID) [PMID 30699358]; PPFIBP2 (BioGRID) [PMID 32513696]; PPIA (BioGRID) [PMID 28594325, 32513696]; PPM1F (BioGRID) [PMID 32513696]; PPP1CA (BioGRID) [PMID 32513696]; PPP1CC (BioGRID) [PMID 32513696]; PPP1R15A (BioGRID) [PMID 32513696]; PPP1R16A (BioGRID) [PMID 32513696]; PPP1R18 (BioGRID) [PMID 32513696]; PPP1R9B (BioGRID) [PMID 32513696]; PPP2R1A (BioGRID) [PMID 32513696]; PPP2R5C (BioGRID) [PMID 32513696]; PPP3CA (BioGRID) [PMID 32513696]; PPP4R3A (BioGRID) [PMID 32513696]; PPP6C (BioGRID) [PMID 29053956]; PPP6R1 (BioGRID) [PMID 32513696]; PRAM1 (BioGRID) [PMID 32513696]; PRDM16 (BioGRID) [PMID 32513696]; PRDX4 (BioGRID) [PMID 32513696]; PRELID1 (BioGRID) [PMID 32513696].
RIGI interacts with PRKAB1 (BioGRID) [PMID 32513696]; PRKACA (BioGRID) [PMID 32513696]; PRKAR1B (BioGRID) [PMID 32513696]; PRKCA (BioGRID) [PMID 22114345]; PRKCB (BioGRID) [PMID 22114345]; PRKCE (BioGRID) [PMID 32513696]; PRKCG (BioGRID) [PMID 22114345]; PRKN (BioGRID) [PMID 32983119]; PRKRA (IntAct/BioGRID) [PMID 23870315, 28591694]; PROSER1 (BioGRID) [PMID 32513696]; PROSER2 (BioGRID) [PMID 32513696]; PRPF40A (BioGRID) [PMID 32513696]; PRPF40B (BioGRID) [PMID 32513696]; PRPF8 (BioGRID) [PMID 32513696]; PRPSAP1 (BioGRID) [PMID 32513696]; PRR14 (BioGRID) [PMID 32513696]; PRRC2B (BioGRID) [PMID 32513696]; PSAP (BioGRID) [PMID 32513696]; PSMB4 (BioGRID) [PMID 32513696]; PSMB7 (BioGRID) [PMID 32513696]; PSMB8 (BioGRID) [PMID 32513696]; PSMC4 (BioGRID) [PMID 32513696]; PSMD2 (BioGRID) [PMID 32513696]; PSMD5 (BioGRID) [PMID 32513696]; PSME3 (BioGRID) [PMID 32513696].
RIGI interacts with PSMF1 (BioGRID) [PMID 32513696]; PSRC1 (BioGRID) [PMID 32513696]; PTBP1 (BioGRID) [PMID 32513696]; PTCHD1 (BioGRID) [PMID 32513696]; PTDSS1 (BioGRID) [PMID 32513696]; PTK2 (BioGRID) [PMID 32513696]; PTMA (BioGRID) [PMID 32513696]; PTMS (BioGRID) [PMID 32513696]; PTP4A1 (BioGRID) [PMID 32513696]; PTP4A2 (BioGRID) [PMID 32513696]; PTPA (BioGRID) [PMID 32513696]; PTPN11 (BioGRID) [PMID 28287082]; PTPN12 (BioGRID) [PMID 32513696]; PTPN13 (BioGRID) [PMID 32513696]; PTPN18 (BioGRID) [PMID 32513696]; PTPN6 (BioGRID) [PMID 32513696]; PTPRJ (BioGRID) [PMID 32513696]; PTPRO (BioGRID) [PMID 32513696]; PYCARD (DIP) [PMID 19915568]; QSOX1 (BioGRID) [PMID 32513696]; RAB11B (BioGRID) [PMID 32513696]; RAB20 (BioGRID) [PMID 32513696]; RAB2B (BioGRID) [PMID 32513696]; RAB32 (BioGRID) [PMID 32513696]; RAB37 (BioGRID) [PMID 32513696].
RIGI interacts with RAB38 (BioGRID) [PMID 32513696]; RAB3GAP2 (BioGRID) [PMID 32513696]; RAB5IF (BioGRID) [PMID 32513696]; RAB7A (BioGRID) [PMID 32513696]; RABAC1 (BioGRID) [PMID 32513696]; RABEP1 (BioGRID) [PMID 32513696]; RABGAP1L (BioGRID) [PMID 32513696]; RABL6 (BioGRID) [PMID 32513696]; RAC1 (BioGRID) [PMID 32513696]; RACK1 (BioGRID) [PMID 32513696]; RAD23A (BioGRID) [PMID 32513696]; RAD50 (BioGRID) [PMID 32513696]; RAI14 (IntAct/BioGRID) [PMID 21903422]; RALY (BioGRID) [PMID 32513696]; RANGAP1 (BioGRID) [PMID 32513696]; RAPGEF1 (BioGRID) [PMID 32513696]; RAPGEF3 (BioGRID) [PMID 32513696]; RAPGEF4 (BioGRID) [PMID 32513696]; RASAL3 (BioGRID) [PMID 32513696]; RASGRP2 (BioGRID) [PMID 32513696]; RB1CC1 (BioGRID) [PMID 32513696]; RBBP6 (BioGRID) [PMID 32513696]; RBCK1 (BioGRID) [PMID 21292167, 32513696]; RBFOX2 (BioGRID) [PMID 32513696]; RBM12 (BioGRID) [PMID 32513696].
RIGI interacts with RBM14 (BioGRID) [PMID 32513696]; RBM14-RBM4 (BioGRID) [PMID 32513696]; RBM15 (BioGRID) [PMID 32513696]; RBM28 (BioGRID) [PMID 32513696]; RBM3 (BioGRID) [PMID 32513696]; RBM42 (BioGRID) [PMID 32513696]; RBM4B (BioGRID) [PMID 32513696]; RBM6 (BioGRID) [PMID 32513696]; RBX1 (BioGRID) [PMID 32513696]; RC3H1 (BioGRID) [PMID 32513696]; RCN2 (BioGRID) [PMID 32513696]; RECQL5 (BioGRID) [PMID 32513696]; REEP4 (BioGRID) [PMID 32513696]; REEP5 (BioGRID) [PMID 32513696]; RELA (BioGRID) [PMID 32513696]; RET (BioGRID) [PMID 32513696]; RETN (BioGRID) [PMID 32513696]; REV1 (BioGRID) [PMID 32513696]; REX1BD (BioGRID) [PMID 32513696]; RGL2 (BioGRID) [PMID 32513696]; RGP1 (BioGRID) [PMID 32513696]; RGSL1 (BioGRID) [PMID 32513696]; RHBDF2 (BioGRID) [PMID 32513696]; RHOA (BioGRID) [PMID 32513696]; RHOC (BioGRID) [PMID 32513696].
RIGI interacts with RIC3 (BioGRID) [PMID 32513696]; RILP (BioGRID) [PMID 32513696]; RIMKLA (BioGRID) [PMID 32513696]; RIN3 (BioGRID) [PMID 32513696]; RIPOR1 (BioGRID) [PMID 32513696]; RNA5-8SP3 (BioGRID) [PMID 32513696]; RNA5SP103 (BioGRID) [PMID 32513696]; RNA5SP115 (BioGRID) [PMID 32513696]; RNA5SP117 (BioGRID) [PMID 32513696]; RNA5SP359 (BioGRID) [PMID 32513696]; RNA5SP452 (BioGRID) [PMID 32513696]; RNA5SP53 (BioGRID) [PMID 32513696]; RNASEH2C (BioGRID) [PMID 32513696]; RNF114 (BioGRID) [PMID 32513696]; RNF122 (BioGRID) [PMID 27506794]; RNF123 (BioGRID) [PMID 32513696]; RNF125 (IntAct/DIP/BioGRID) [PMID 17460044, 31827077]; RNF135 (BioGRID) [PMID 19017631, 19484123, 23950712, 31006531, 33373584, 33536170 and 1 more]; RNF138 (BioGRID) [PMID 32513696]; RNF220 (BioGRID) [PMID 32513696]; RNF31 (BioGRID) [PMID 21292167, 32513696]; RNF34 (BioGRID) [PMID 31304625]; RNF4 (BioGRID) [PMID 32513696]; RNF40 (BioGRID) [PMID 32513696]; RNF44 (BioGRID) [PMID 32513696].
RIGI interacts with RNY5P1 (BioGRID) [PMID 32513696]; RPL13A (BioGRID) [PMID 32513696]; RPL18 (BioGRID) [PMID 32513696]; RPL30 (BioGRID) [PMID 32513696]; RPL35A (BioGRID) [PMID 32513696]; RPL36 (BioGRID) [PMID 32513696]; RPL5 (BioGRID) [PMID 32513696]; RPL6 (BioGRID) [PMID 32513696]; RPL7L1 (BioGRID) [PMID 32513696]; RPLP1 (BioGRID) [PMID 32513696]; RPS11 (BioGRID) [PMID 32513696]; RPS12 (BioGRID) [PMID 32513696]; RPS15A (BioGRID) [PMID 32513696]; RPS15P5 (BioGRID) [PMID 32513696]; RPS16 (BioGRID) [PMID 32513696]; RPS18 (BioGRID) [PMID 32513696]; RPS21 (BioGRID) [PMID 32513696]; RPS23 (BioGRID) [PMID 32513696]; RPS27A (DIP) [PMID 17460044, 24590070]; RPS6 (BioGRID) [PMID 32513696]; RPS6KA4 (BioGRID) [PMID 32513696]; RPS6KC1 (BioGRID) [PMID 32513696]; RRBP1 (BioGRID) [PMID 32513696]; RRP12 (BioGRID) [PMID 32513696]; RSPRY1 (BioGRID) [PMID 32513696].
RIGI interacts with RTCB (BioGRID) [PMID 32513696]; RTF1 (BioGRID) [PMID 32513696]; RTN3 (BioGRID) [PMID 34313226]; RTN4 (BioGRID) [PMID 32513696]; RUBCN (BioGRID) [PMID 32513696]; RUNX3 (BioGRID) [PMID 32513696]; S100A12 (BioGRID) [PMID 32513696]; S100A6 (BioGRID) [PMID 32513696]; S100A8 (BioGRID) [PMID 32513696]; S1PR5 (BioGRID) [PMID 32513696]; SAE1 (BioGRID) [PMID 32513696]; SAFB2 (BioGRID) [PMID 32513696]; SAG (BioGRID) [PMID 32513696]; SAMD8 (BioGRID) [PMID 32513696]; SAMD9L (BioGRID) [PMID 32513696]; SAPCD2 (BioGRID) [PMID 32513696]; SARAF (BioGRID) [PMID 32513696]; SARS1 (BioGRID) [PMID 32513696]; SAT1 (BioGRID) [PMID 32513696]; SBNO2 (BioGRID) [PMID 32513696]; SCAMP3 (BioGRID) [PMID 32513696]; SCARB2 (BioGRID) [PMID 32513696]; SCARNA11 (BioGRID) [PMID 32513696]; SCARNA2 (BioGRID) [PMID 32513696]; SCARNA4 (BioGRID) [PMID 32513696].
RIGI interacts with SCARNA5 (BioGRID) [PMID 32513696]; SCARNA6 (BioGRID) [PMID 32513696]; SCARNA7 (BioGRID) [PMID 32513696]; SCD (BioGRID) [PMID 32513696]; SCDP1 (BioGRID) [PMID 32513696]; SCG2 (BioGRID) [PMID 32513696]; SCHIP1 (BioGRID) [PMID 32513696]; SCYL1 (BioGRID) [PMID 32513696]; SDF2L1 (BioGRID) [PMID 32513696]; SDF4 (BioGRID) [PMID 32513696]; SEC23A (BioGRID) [PMID 32513696]; SEC23B (BioGRID) [PMID 32513696]; SEC24C (BioGRID) [PMID 32513696]; SEC24D (BioGRID) [PMID 32513696]; SEC61G (BioGRID) [PMID 32513696]; SEH1L (BioGRID) [PMID 32513696]; SELENOI (BioGRID) [PMID 32513696]; SELL (BioGRID) [PMID 32513696]; SEM1 (BioGRID) [PMID 32513696]; SEMA3G (BioGRID) [PMID 32513696]; SEMA4C (BioGRID) [PMID 32513696]; SEMA6B (BioGRID) [PMID 32513696]; SEMA7A (BioGRID) [PMID 32513696]; SENP1 (BioGRID) [PMID 32513696]; SENP6 (BioGRID) [PMID 32513696].
RIGI interacts with SEPTIN2 (BioGRID) [PMID 32513696]; SEPTIN7 (BioGRID) [PMID 32513696]; SERINC1 (BioGRID) [PMID 32513696]; SERINC3 (BioGRID) [PMID 32513696]; SERP1 (BioGRID) [PMID 32513696]; SERPINB8 (BioGRID) [PMID 32513696]; SESN2 (BioGRID) [PMID 32513696]; SETD2 (BioGRID) [PMID 32513696]; SETD5 (BioGRID) [PMID 32513696]; SETX (BioGRID) [PMID 32513696]; SF3A2 (BioGRID) [PMID 32513696]; SF3B1 (BioGRID) [PMID 32513696]; SF3B2 (BioGRID) [PMID 32513696]; SF3B5 (BioGRID) [PMID 32513696]; SFI1 (BioGRID) [PMID 32513696]; SFPQ (BioGRID) [PMID 32513696]; SH3BGRL3 (BioGRID) [PMID 32513696]; SH3GL1 (BioGRID) [PMID 32513696]; SHISA5 (BioGRID) [PMID 32513696]; SHISAL2A (BioGRID) [PMID 32513696]; SHMT2 (BioGRID) [PMID 32513696]; SHROOM4 (BioGRID) [PMID 32513696]; SIAH1 (BioGRID) [PMID 32513696]; SIGLEC5 (BioGRID) [PMID 32513696]; SIGMAR1 (BioGRID) [PMID 32513696].
RIGI interacts with SIM2 (BioGRID) [PMID 32513696]; SIPA1 (BioGRID) [PMID 32513696]; SIRT2 (BioGRID) [PMID 32513696]; SIVA1 (BioGRID) [PMID 32513696]; SKI (BioGRID) [PMID 32513696]; SLC12A6 (BioGRID) [PMID 32513696]; SLC12A7 (BioGRID) [PMID 32513696]; SLC15A3 (BioGRID) [PMID 32513696]; SLC16A11 (BioGRID) [PMID 32513696]; SLC16A3 (BioGRID) [PMID 32513696]; SLC1A6 (BioGRID) [PMID 32513696]; SLC25A24 (BioGRID) [PMID 32513696]; SLC25A39 (BioGRID) [PMID 32513696]; SLC25A6 (BioGRID) [PMID 32513696]; SLC29A3 (BioGRID) [PMID 32513696]; SLC31A1 (BioGRID) [PMID 32513696]; SLC34A1 (BioGRID) [PMID 32513696]; SLC35C1 (BioGRID) [PMID 32513696]; SLC35C2 (BioGRID) [PMID 32513696]; SLC35E1 (BioGRID) [PMID 32513696]; SLC35E4 (BioGRID) [PMID 32513696]; SLC35G1 (BioGRID) [PMID 32513696]; SLC36A1 (BioGRID) [PMID 32513696]; SLC39A1 (BioGRID) [PMID 32513696]; SLC39A13 (BioGRID) [PMID 32513696].
RIGI interacts with SLC39A14 (BioGRID) [PMID 32513696]; SLC3A2 (BioGRID) [PMID 32513696]; SLC43A2 (BioGRID) [PMID 32513696]; SLC43A3 (BioGRID) [PMID 32513696]; SLC44A4 (BioGRID) [PMID 32513696]; SLC47A2 (BioGRID) [PMID 32513696]; SLC49A3 (BioGRID) [PMID 32513696]; SLC4A2 (BioGRID) [PMID 32513696]; SLC4A3 (BioGRID) [PMID 32513696]; SLC5A1 (BioGRID) [PMID 32513696]; SLC5A6 (BioGRID) [PMID 32513696]; SLC6A4 (BioGRID) [PMID 32513696]; SLC6A6 (BioGRID) [PMID 32513696]; SLC7A6 (BioGRID) [PMID 32513696]; SLC8A2 (BioGRID) [PMID 32513696]; SLC9A8 (BioGRID) [PMID 32513696]; SLTM (BioGRID) [PMID 32513696]; SMAD2 (BioGRID) [PMID 32513696]; SMAD3 (BioGRID) [PMID 32513696]; SMAD5 (BioGRID) [PMID 32513696]; SMAP2 (BioGRID) [PMID 32513696]; SMARCA2 (BioGRID) [PMID 32513696]; SMARCA5 (BioGRID) [PMID 32513696]; SMARCD1 (BioGRID) [PMID 32513696]; SMC3 (BioGRID) [PMID 32513696].
RIGI interacts with SMG5 (BioGRID) [PMID 32513696]; SMG6 (BioGRID) [PMID 32513696]; SMG9 (BioGRID) [PMID 32513696]; SMIM5 (BioGRID) [PMID 32513696]; SMTN (BioGRID) [PMID 32513696]; SNHG1 (BioGRID) [PMID 32513696]; SNHG3 (BioGRID) [PMID 32513696]; SNHG8 (BioGRID) [PMID 32513696]; SNORA14A (BioGRID) [PMID 32513696]; SNORA26 (BioGRID) [PMID 32513696]; SNORA7B (BioGRID) [PMID 32513696]; SNORD1C (BioGRID) [PMID 32513696]; SNORD24 (BioGRID) [PMID 32513696]; SNORD28 (BioGRID) [PMID 32513696]; SNORD3P1 (BioGRID) [PMID 32513696]; SNORD42A (BioGRID) [PMID 32513696]; SNORD55 (BioGRID) [PMID 32513696]; SNORD58A (BioGRID) [PMID 32513696]; SNORD58B (BioGRID) [PMID 32513696]; SNORD58C (BioGRID) [PMID 32513696]; SNORD69 (BioGRID) [PMID 32513696]; SNORD76 (BioGRID) [PMID 32513696]; SNORD80 (BioGRID) [PMID 32513696]; SNORD87 (BioGRID) [PMID 32513696]; SNRNP200 (BioGRID) [PMID 32513696].
RIGI interacts with SNRNP35 (BioGRID) [PMID 32513696]; SNRPB (BioGRID) [PMID 32513696]; SNRPD1 (BioGRID) [PMID 32513696]; SNRPD2 (BioGRID) [PMID 32513696]; SNX1 (BioGRID) [PMID 32513696]; SNX17 (BioGRID) [PMID 32513696]; SNX22 (BioGRID) [PMID 32513696]; SNX32 (BioGRID) [PMID 32513696]; SNX5 (BioGRID) [PMID 31806368]; SOCS2 (BioGRID) [PMID 32513696]; SP100 (BioGRID) [PMID 32513696]; SPAG4 (BioGRID) [PMID 32513696]; SPATS2 (BioGRID) [PMID 32513696]; SPDYA (BioGRID) [PMID 32513696]; SPG7 (BioGRID) [PMID 32513696]; SPHK1 (BioGRID) [PMID 32513696]; SPHK2 (BioGRID) [PMID 32513696]; SPIDR (BioGRID) [PMID 32513696]; SPIN1 (BioGRID) [PMID 32513696]; SPOCK2 (BioGRID) [PMID 32513696]; SPON2 (BioGRID) [PMID 32513696]; SPPL2B (BioGRID) [PMID 32513696]; SPRED2 (BioGRID) [PMID 32513696]; SPRING1 (BioGRID) [PMID 32513696]; SPSB4 (BioGRID) [PMID 32513696].
RIGI interacts with SQSTM1 (BioGRID) [PMID 29288164, 31068071, 32612200]; SRC (BioGRID) [PMID 19419966]; SRCAP (BioGRID) [PMID 32513696]; SRCIN1 (BioGRID) [PMID 32513696]; SREBF2 (BioGRID) [PMID 32513696]; SRP19 (BioGRID) [PMID 32513696]; SRP9 (BioGRID) [PMID 32513696]; SRPRA (BioGRID) [PMID 32513696]; SRRM2 (BioGRID) [PMID 32513696]; SRRM3 (BioGRID) [PMID 32513696]; SRSF11 (BioGRID) [PMID 32513696]; SRSF4 (BioGRID) [PMID 32513696]; SRSF5 (BioGRID) [PMID 32513696]; SRSF9 (BioGRID) [PMID 32513696]; SS18 (BioGRID) [PMID 32513696]; SSR1 (BioGRID) [PMID 32513696]; SSR4 (BioGRID) [PMID 32513696]; SSX2 (BioGRID) [PMID 32513696]; SSX2B (BioGRID) [PMID 32513696]; ST13 (BioGRID) [PMID 32513696]; ST20 (BioGRID) [PMID 32513696]; ST3GAL6 (BioGRID) [PMID 32513696]; ST6GAL1 (BioGRID) [PMID 32513696]; ST8SIA4 (BioGRID) [PMID 32513696]; STAG2 (BioGRID) [PMID 32513696].
RIGI interacts with STAM2 (BioGRID) [PMID 32513696]; STAMBP (BioGRID) [PMID 32513696]; STAT1 (IntAct) [PMID 24360797]; STAT2 (BioGRID) [PMID 32513696]; STAT6 (BioGRID) [PMID 32513696]; STAU2 (BioGRID) [PMID 32513696]; STBD1 (BioGRID) [PMID 32513696]; STING1 (IntAct/DIP/BioGRID) [PMID 18724357, 20080758, 22312431]; STK10 (BioGRID) [PMID 32513696]; STK11 (BioGRID) [PMID 32513696]; STK17A (BioGRID) [PMID 32513696]; STK38L (BioGRID) [PMID 32513696]; STOML2 (BioGRID) [PMID 32513696]; STRADA (BioGRID) [PMID 32513696]; STRN4 (BioGRID) [PMID 32513696]; STUB1 (BioGRID) [PMID 29593341]; STX12 (BioGRID) [PMID 32513696]; STXBP2 (BioGRID) [PMID 32513696]; STYXL1 (BioGRID) [PMID 32513696]; SUB1 (BioGRID) [PMID 32513696]; SUCLG1 (BioGRID) [PMID 32513696]; SUGP1 (BioGRID) [PMID 32513696]; SUPT20H (BioGRID) [PMID 32513696]; SUPT6H (BioGRID) [PMID 32513696]; SURF4 (BioGRID) [PMID 32513696].
RIGI interacts with SURF6 (BioGRID) [PMID 32513696]; SYNE1 (BioGRID) [PMID 32513696]; SYNE2 (BioGRID) [PMID 32513696]; SYNJ2 (BioGRID) [PMID 32513696]; TACC2 (BioGRID) [PMID 32513696]; TADA2B (BioGRID) [PMID 32513696]; TAF1 (BIND) [PMID 12808131]; TAF10 (BioGRID) [PMID 32513696]; TAF1C (BioGRID) [PMID 32513696]; TAF1D (BioGRID) [PMID 32513696]; TAF2 (BioGRID) [PMID 32513696]; TAF4 (BioGRID) [PMID 32513696]; TAF7 (BioGRID) [PMID 32513696]; TAF9 (BioGRID) [PMID 32513696]; TALDO1 (BioGRID) [PMID 32513696]; TANC2 (BioGRID) [PMID 32513696]; TAOK1 (BioGRID) [PMID 32513696]; TAP2 (BioGRID) [PMID 32513696]; TAPBP (BioGRID) [PMID 32513696]; TARBP2 (BioGRID) [PMID 32513696]; TBC1D10B (BioGRID) [PMID 32513696]; TBC1D10C (BioGRID) [PMID 32513696]; TBC1D16 (BioGRID) [PMID 32513696]; TBC1D5 (BioGRID) [PMID 32513696]; TBK1 (BioGRID) [PMID 23950712].
RIGI interacts with TBL2 (BioGRID) [PMID 32513696]; TBR1 (BioGRID) [PMID 32513696]; TCEA1 (BioGRID) [PMID 32513696]; TCF25 (BioGRID) [PMID 32513696]; TCF3 (BioGRID) [PMID 32513696]; TCF7L2 (BioGRID) [PMID 32513696]; TCOF1 (BioGRID) [PMID 32513696]; TCTN1 (BioGRID) [PMID 32513696]; TECPR1 (BioGRID) [PMID 32513696]; TECPR2 (BioGRID) [PMID 32513696]; TEN1 (BioGRID) [PMID 32513696]; TENM3 (BioGRID) [PMID 32513696]; TENT5A (BioGRID) [PMID 32513696]; TEP1 (BioGRID) [PMID 32513696]; TERC (BioGRID) [PMID 32513696]; TERF2IP (BioGRID) [PMID 32513696]; TEX261 (BioGRID) [PMID 32513696]; TFAM (BioGRID) [PMID 32513696]; TFCP2 (BioGRID) [PMID 32513696]; TFE3 (BioGRID) [PMID 32513696]; TGM2 (BioGRID) [PMID 32513696]; TGOLN2 (BioGRID) [PMID 32513696]; THAP12 (BioGRID) [PMID 21910972]; THOC2 (BioGRID) [PMID 32513696]; THSD7A (BioGRID) [PMID 32513696].
RIGI interacts with TIA1 (BioGRID) [PMID 26344197]; TIAL1 (BioGRID) [PMID 32513696]; TIAM2 (BioGRID) [PMID 32513696]; TICAM1 (BioGRID) [PMID 32513696]; TIMMDC1 (BioGRID) [PMID 32513696]; TINF2 (BioGRID) [PMID 32513696]; TJP1 (BioGRID) [PMID 32513696]; TKFC (BioGRID) [PMID 32513696]; TLE5 (BioGRID) [PMID 32513696]; TM2D2 (BioGRID) [PMID 32513696]; TM9SF1 (BioGRID) [PMID 32513696]; TMBIM1 (BioGRID) [PMID 32513696]; TMC6 (BioGRID) [PMID 32513696]; TMC8 (BioGRID) [PMID 32513696]; TMCC1 (BioGRID) [PMID 32513696]; TMCC3 (BioGRID) [PMID 32513696]; TMCO1 (BioGRID) [PMID 32513696]; TMEM120B (BioGRID) [PMID 32513696]; TMEM131 (BioGRID) [PMID 32513696]; TMEM143 (BioGRID) [PMID 32513696]; TMEM14C (BioGRID) [PMID 32513696]; TMEM161B (BioGRID) [PMID 32513696]; TMEM164 (BioGRID) [PMID 32513696]; TMEM165 (BioGRID) [PMID 32513696]; TMEM167A (BioGRID) [PMID 32513696].
RIGI interacts with TMEM170A (BioGRID) [PMID 32513696]; TMEM250 (BioGRID) [PMID 32513696]; TMEM43 (BioGRID) [PMID 32513696]; TMPO (BioGRID) [PMID 32513696]; TMTC1 (BioGRID) [PMID 32513696]; TMTC2 (BioGRID) [PMID 32513696]; TNFAIP2 (BioGRID) [PMID 32513696]; TNFRSF10B (BioGRID) [PMID 32513696]; TNFRSF14 (BioGRID) [PMID 32513696]; TNIK (BioGRID) [PMID 32513696]; TNIP2 (BioGRID) [PMID 32513696]; TNKS1BP1 (BioGRID) [PMID 32513696]; TNPO3 (BioGRID) [PMID 32513696]; TNRC18 (BioGRID) [PMID 32513696]; TNXB (BioGRID) [PMID 32513696]; TOM1L2 (BioGRID) [PMID 32513696]; TOMM20 (BioGRID) [PMID 32513696]; TOMM70 (IntAct) [PMID 33913550]; TP53BP1 (BioGRID) [PMID 32513696]; TP53BP2 (BioGRID) [PMID 32513696]; TP53I11 (BioGRID) [PMID 32513696]; TPCN1 (BioGRID) [PMID 32513696]; TPI1 (BioGRID) [PMID 32513696]; TPK1 (BioGRID) [PMID 32513696]; TPM2 (BioGRID) [PMID 32513696].
RIGI interacts with TPM3 (BioGRID) [PMID 32513696]; TPP2 (BioGRID) [PMID 32513696]; TPR (BioGRID) [PMID 32513696]; TRABD2A (BioGRID) [PMID 32513696]; TRADD (BioGRID) [PMID 32513696]; TRAF3 (IntAct/DIP) [PMID 20080758, 21844353]; TRAF6 (DIP) [PMID 20080758]; TRAF7 (BioGRID) [PMID 32513696]; TRAPPC5 (BioGRID) [PMID 32513696]; TRAPPC6B (BioGRID) [PMID 32513696]; TREM1 (BioGRID) [PMID 32513696]; TREML1 (BioGRID) [PMID 32513696]; TRIB3 (BioGRID) [PMID 32513696]; TRIM11 (BioGRID) [PMID 32513696]; TRIM14 (BioGRID) [PMID 29053956]; TRIM23 (BioGRID) [PMID 32513696]; TRIM25 (IntAct/BioGRID) [PMID 17392790, 19484123, 19675569, 20071582, 20406818, 20818395 and 29 more]; TRIM28 (BioGRID) [PMID 32513696]; TRIM32 (BioGRID) [PMID 22745133]; TRIM36 (BioGRID) [PMID 32513696]; TRIM40 (BioGRID) [PMID 29117565]; TRIM6 (BioGRID) [PMID 35263596]; TRIM65 (BioGRID) [PMID 33373584]; TRIM67 (BioGRID) [PMID 36215168]; TRIM69 (BioGRID) [PMID 32513696].
RIGI interacts with TRIP6 (BioGRID) [PMID 32513696]; TRIR (BioGRID) [PMID 32513696]; TRNAU1AP (BioGRID) [PMID 32513696]; TRPC4AP (BioGRID) [PMID 32513696]; TRPV2 (BioGRID) [PMID 32513696]; TSC1 (BioGRID) [PMID 32513696]; TSC22D3 (BioGRID) [PMID 32513696]; TSC22D4 (BioGRID) [PMID 32513696]; TSEN34 (BioGRID) [PMID 32513696]; TSNARE1 (BioGRID) [PMID 32513696]; TSNAX (BioGRID) [PMID 32513696]; TSNAXIP1 (BioGRID) [PMID 32513696]; TSPAN31 (BioGRID) [PMID 32513696]; TSPAN6 (BioGRID) [PMID 22908223]; TSPYL1 (BioGRID) [PMID 32513696]; TSR1 (BioGRID) [PMID 32513696]; TTC7A (BioGRID) [PMID 32513696]; TTLL4 (BioGRID) [PMID 32513696]; TTYH1 (BioGRID) [PMID 32513696]; TUBB6 (BioGRID) [PMID 32513696]; TULP3 (BioGRID) [PMID 32513696]; TUSC2 (BioGRID) [PMID 32513696]; TUT4 (BioGRID) [PMID 32513696]; TVP23B (BioGRID) [PMID 32513696]; TXNDC12 (BioGRID) [PMID 32513696].
RIGI interacts with TXNL1 (BioGRID) [PMID 32513696]; TYMP (BioGRID) [PMID 32513696]; U2SURP (BioGRID) [PMID 32513696]; UBA52 (DIP) [PMID 17460044, 24590070]; UBA6 (BioGRID) [PMID 32513696]; UBAC1 (BioGRID) [PMID 32513696]; UBALD2 (BioGRID) [PMID 32513696]; UBAP2L (BioGRID) [PMID 32513696]; UBB (IntAct/DIP) [PMID 17460044, 24590070, 24622840]; UBC (IntAct/DIP/BioGRID) [PMID 17460044, 18636086, 20403326, 23264040, 24590070, 34471099]; UBD (BioGRID) [PMID 26996158, 31433974]; UBE2D1 (BioGRID) [PMID 17719635]; UBE2D2 (BioGRID) [PMID 17719635]; UBE2D3 (BioGRID) [PMID 17719635]; UBE2E2 (DIP) [PMID 17460044]; UBE2I (BioGRID) [PMID 32513696]; UBE2K (BioGRID) [PMID 17719635, 32513696]; UBE2O (BioGRID) [PMID 32513696]; UBL5 (BioGRID) [PMID 32513696]; UBN1 (BioGRID) [PMID 32513696]; UBP1 (BioGRID) [PMID 32513696]; UBR4 (BioGRID) [PMID 32513696]; UBR5 (BioGRID) [PMID 32513696]; UBXN2A (BioGRID) [PMID 32513696]; UGDH (BioGRID) [PMID 32513696].
RIGI interacts with UHMK1 (BioGRID) [PMID 32513696]; UNCX (BioGRID) [PMID 32513696]; UQCR10 (BioGRID) [PMID 32513696]; UQCRC1 (BioGRID) [PMID 32513696]; URI1 (BioGRID) [PMID 32513696]; USB1 (BioGRID) [PMID 32513696]; USP11 (BioGRID) [PMID 32513696]; USP14 (BioGRID) [PMID 30466171]; USP15 (BioGRID) [PMID 26061460]; USP19 (BioGRID) [PMID 32513696]; USP21 (BioGRID) [PMID 24493797]; USP3 (BioGRID) [PMID 24366338]; USP32 (BioGRID) [PMID 32513696]; USP34 (BioGRID) [PMID 32513696]; USP36 (BioGRID) [PMID 32513696]; USP4 (BioGRID) [PMID 23388719]; USP40 (BioGRID) [PMID 32513696]; USP46-DT (BioGRID) [PMID 32513696]; USPL1 (BioGRID) [PMID 32513696]; UTP18 (BioGRID) [PMID 32513696]; UXS1 (BioGRID) [PMID 32513696]; VAPA (IntAct/BioGRID) [PMID 26496610]; VAPB (BioGRID) [PMID 32513696]; VCAN (BioGRID) [PMID 32513696]; VCL (BioGRID) [PMID 32513696].
RIGI interacts with VEGFA (BioGRID) [PMID 32513696]; VIRMA (BioGRID) [PMID 29507755]; VPS18 (BioGRID) [PMID 32513696]; VPS37A (BioGRID) [PMID 32513696]; VPS37B (BioGRID) [PMID 32513696]; VPS37C (BioGRID) [PMID 32513696]; VPS45 (BioGRID) [PMID 32513696]; VPS4B (BioGRID) [PMID 32513696]; VPS52 (BioGRID) [PMID 32513696]; VPS54 (BioGRID) [PMID 32513696]; VTRNA1-1 (BioGRID) [PMID 32513696]; WARS1 (BioGRID) [PMID 32513696]; WASF2 (BioGRID) [PMID 32513696]; WBP1L (BioGRID) [PMID 32513696]; WBP2 (BioGRID) [PMID 32513696]; WDR1 (BioGRID) [PMID 32513696]; WDR18 (BioGRID) [PMID 32513696]; WDR19 (BioGRID) [PMID 32513696]; WDR45 (BioGRID) [PMID 32513696]; WDR59 (BioGRID) [PMID 32513696]; WDR81 (BioGRID) [PMID 32513696]; WDR82 (BioGRID) [PMID 26519536]; WEE2-AS1 (BioGRID) [PMID 32513696]; WIPF1 (BioGRID) [PMID 32513696]; WIPF2 (BioGRID) [PMID 32513696].
RIGI interacts with WNT11 (BioGRID) [PMID 32513696]; WNT2B (BioGRID) [PMID 32513696]; WRNIP1 (IntAct/BioGRID) [PMID 21903422, 29053956]; WWP2 (BioGRID) [PMID 32513696]; XBP1 (BioGRID) [PMID 32513696]; XIAP (BioGRID) [PMID 32513696]; XIST (BioGRID) [PMID 32513696]; XPO1 (BioGRID) [PMID 32513696]; YBX1 (BioGRID) [PMID 32513696]; YEATS2 (BioGRID) [PMID 32513696]; YIF1B (BioGRID) [PMID 32513696]; YKT6 (BioGRID) [PMID 32513696]; YLPM1 (BioGRID) [PMID 32513696]; YWHAB (BioGRID) [PMID 32513696]; YWHAE (BioGRID) [PMID 33770145]; ZBED2 (BioGRID) [PMID 32513696]; ZC3H12A (BioGRID) [PMID 32513696]; ZC3H12D (BioGRID) [PMID 32513696]; ZC3H4 (BioGRID) [PMID 32513696]; ZC3HAV1 (IntAct) [PMID 21102435]; ZCCHC3 (BioGRID) [PMID 30193849]; ZDHHC13 (BioGRID) [PMID 32513696]; ZDHHC16 (BioGRID) [PMID 32513696]; ZDHHC18 (BioGRID) [PMID 32513696]; ZDHHC24 (BioGRID) [PMID 32513696].
RIGI interacts with ZEB2 (BioGRID) [PMID 32513696]; ZFPL1 (BioGRID) [PMID 32513696]; ZFX (BioGRID) [PMID 32513696]; ZFYVE19 (BioGRID) [PMID 32513696]; ZIC4 (BioGRID) [PMID 32513696]; ZKSCAN7 (BioGRID) [PMID 32513696]; ZMIZ1 (BioGRID) [PMID 32513696]; ZMYM1 (BioGRID) [PMID 32513696]; ZNF148 (BioGRID) [PMID 32513696]; ZNF207 (BioGRID) [PMID 32513696]; ZNF250 (BioGRID) [PMID 32513696]; ZNF296 (BioGRID) [PMID 32513696]; ZNF316 (BioGRID) [PMID 32513696]; ZNF385A (BioGRID) [PMID 32513696]; ZNF41 (BioGRID) [PMID 32513696]; ZNF512 (BioGRID) [PMID 32513696]; ZNF536 (BioGRID) [PMID 32513696]; ZNF571 (BioGRID) [PMID 32513696]; ZNF598 (BioGRID) [PMID 31433974, 32513696]; ZNF614 (BioGRID) [PMID 32513696]; ZNF622 (BioGRID) [PMID 32513696]; ZNF644 (BioGRID) [PMID 32513696]; ZNF655 (BioGRID) [PMID 32513696]; ZNF687 (BioGRID) [PMID 32513696]; ZNF76 (BioGRID) [PMID 32513696].
RIGI interacts with ZNF771 (BioGRID) [PMID 32513696]; ZNFX1 (BioGRID) [PMID 32513696]; ZNRD2 (BioGRID) [PMID 32513696]; ZSWIM1 (BioGRID) [PMID 32513696]; ZSWIM4 (BioGRID) [PMID 32513696]; ZSWIM9 (BioGRID) [PMID 32513696]; ZYX (BioGRID) [PMID 32513696].
RIGI is in a complex with TRIM25 (CORUM) [PMID 17392790].